# MAP kinase activity

Organism: Canis lupus familiaris
Source: Gene Ontology annotations
Aspect: molecular function
Evidence codes: IEA electronic annotation; ISS sequence or structural similarity

Catalysis of the reaction: protein + ATP = protein phosphate + ADP. This reaction is the phosphorylation of proteins. Mitogen-activated protein kinase; a family of protein kinases that perform a crucial step in relaying signals from the plasma membrane to the nucleus. They are activated by a wide range of proliferation- or differentiation-inducing signals; activation is strong with agonists such as polypeptide growth factors and tumor-promoting phorbol esters, but weak (in most cell backgrounds) by stress stimuli.

Genes annotated directly (1):
- MAPK14 (mitogen-activated protein kinase 14): enables, IEA; ISS; ISS PMID:7914033

Genes annotated directly: enables, IEA (15):
MAPK15, MAPK8, MAPK9, MAPK12, MAPK4, A0A8I3NHW4, MAPK3, A0A8I3SCQ1, MAPK7, MAPK6, MAPK13, MAPK1, NLK, MAPK11, MAPK10

Identifier: GO:0004707
Synonyms: ERK1; mitogen activated kinase activity
Parent terms: is a protein serine/threonine kinase activity
Child terms with annotated genes: JUN kinase activity (2)
